microRNA set: GO0006929 substrate dependent cell migration
Species: Homo sapiens
Database: miEAA, miRWalk GO mature

microRNAs (4):
- hsa-miR-146b-3p
- hsa-miR-128-3p
- hsa-miR-26b-5p
- hsa-miR-92a-3p
